Viral Encephalitis
Homo sapiens, DisGeNET, all sources

UMLS: C0243010
Class: Disease or Syndrome

Score 0.3 or more (2):
ADRB2 OPRM1

Score below 0.1, mostly text-mined (33):
- CSF1R (colony stimulating factor 1 receptor)
- SMUG1 (single-strand-selective monofunctional uracil-DNA glycosylase 1)
- ACTB (actin beta)
- CASP3 (caspase 3)
- CSF3 (colony stimulating factor 3)
- GFAP (glial fibrillary acidic protein)
- IFNAR2 (interferon alpha and beta receptor subunit 2)
- IFNG (interferon gamma)
- IL10 (interleukin 10)
- IDO1 (indoleamine 2,3-dioxygenase 1)
- KPNA3 (karyopherin subunit alpha 3)
- KPNA4 (karyopherin subunit alpha 4)
- MBP (myelin basic protein)
- KLK6 (kallikrein related peptidase 6)
- PTPN11 (protein tyrosine phosphatase non-receptor type 11)
- PLAAT4 (phospholipase A and acyltransferase 4)
- CCL2 (C-C motif chemokine ligand 2)
- CCL3 (C-C motif chemokine ligand 3)
- CCL5 (C-C motif chemokine ligand 5)
- VCAM1 (vascular cell adhesion molecule 1)
- VEGFA (vascular endothelial growth factor A)
- CDR3 (Cerebellar degeneration-related autoantigen-3)
- CXCL13 (C-X-C motif chemokine ligand 13)
- IVNS1ABP (influenza virus NS1A binding protein)
- KLK8 (kallikrein related peptidase 8)
- KLHL2 (kelch like family member 2)
- RIGI (RNA sensor RIG-I)
- UHRF1 (ubiquitin like with PHD and ring finger domains 1)
- TLR7 (toll like receptor 7)
- ROBO3 (roundabout guidance receptor 3)
- P2RY12 (purinergic receptor P2Y12)
- SETD3 (SET domain containing 3, actin N3(tau)-histidine methyltransferase)
- STING1 (stimulator of interferon response cGAMP interactor 1)
